Organism: Homo sapiens
Source: Harmonizome dataset DISEASES Text-mining Gene-Disease Association Evidence Scores
Set type: disease
Association: gene-disease associations from automated text-mining of biomedical literature
Measurement: association by text-mining

Genes (336):
PKD1, PKD1P6, PKD2, PKHD1, PKD2L1, PRKCSH, PKD1L3, IFT88, NEK8, PKDREJ, TSC2, MTOR, NEK1, PGP, PKD1L2, NEK9, OFD1, PRKD3, KIF3A, EXOC5, CFTR, SEC63, INVS, PKD1L1, PKD2L2,
AVPR2, TMEM67, NPHP3, AQP2, ANKS6, ACE, NPHP1, HNF1B, PIK3C2A, BICC1, RPL3L, FEZ2, TRAM2, DNAH8, ARL13A, SAP30L, MKRN1, REN, CCDC91, TPSG1, TRPC1, TRPV4, IFT20, RAB26, CYS1,
KIF12, ATP5MF, FJX1, PCNA, TMEM216, EXOC3, CDH1, CEMIP2, CSN1S1, ALB, WWTR1, PPP1R7, TSSC4, LIG3, COA8, ANKS3, IFT52, CEP70, RAB28, ADCY2, CLTRN, MXI1, SST, UMOD, PRKX,
ADGRE2, CEP97, MKS1, RAB8A, DCTN5, EGFR, TMEM231, HAVCR1, KIF3B, PKHD1L1, HAGH, TBC1D30, NPHP4, GLIS2, RGS7, AGT, HRAS, BTK, C1RL, PAX2, WDR19, FN1, TRPV5, CASKIN1, ARL13B,
ARF4, AGXT, FBXL20, DRAP1, NUBP1, IFT81, LCN2, ATP11A, DPT, NEK7, NOS3, CUX1, ANK1, AKT1, MCHR2, LGR4, TRPM6, TAS2R14, AVP, ATP5MG, ZP3, RPS6KB1, IFT54, TRPC3, GPSM1,
SPATA4, SYTL2, NTN3, MECR, ARHGDIG, LAMA5, POC1B, FZD3, EIF2AK3, IFT172, FGF23, B9D1, MEP1B, DIAPH1, TPK1, SSTR5, BAIAP3, NID1, PAQR7, ZHX2, GPNMB, TRAF7, UGCG, PI4KB, CEP164,
IFT140, TGFB1, FREM3, PACS2, SEC24D, SRC, PTH, ATP5MC3, DNAAF1, GLIS3, PACSIN2, MTMR6, GLIS1, TBK1, GLOD4, SRCAP, TBC1D7, PXN, NPPA, ODF2, PACS1, MEP1A, DNAAF11, FEZ1, ARL6,
SLC34A1, TNRC6A, NOTCH2, NOTCH2NLA, STX5, AQP1, CDC23, PARD6A, HSD17B1P1, TTC21B, B3GALT4, CDC25A, ATP5F1D, LIN7C, P2RX7, ADCY6, CDH8, B3GALNT1, CDH2, CTNNAL1, LRP2, CDC73, TNS3, TREH, LEFTY2,
MCOLN1, CTRB1, IGF1, AREG, DPAGT1, AQP11, HTR6, FOS, PDE1B, PLCB2, TF, DNAI2, KCNK10, ETNK1, NEDD9, DICER1, JADE1, CABIN1, ZNF165, HBA2, SIAH1, CRP, FRY, CPD, HOXB7,
ANO6, HDAC6, MAPK3, STAT6, SMO, NEK6, APPL1, PDE4C, FBLN1, HBA1, P4HB, TNS2, ITGA8, MAPRE1, CCNF, CTSH, SIGLEC14, ITPR3, TNS4, KDM2B, HAX1, FMN1, INS, TSC1, PRKD1,
FBN1, ONECUT1, CKAP4, TRPC6, HBEGF, PATJ, BBS4, ARVCF, FTL, FTH1, XYLT2, CST3, EIF4EBP1, ENPP3, H4C6, H4C12, H4C8, H4C4, H4C5, H4C9, H4C1, H4C15, H4C2, H4C3, H4C11,
H4C14, PDE1A, H4C16, H4C13, GCDH, CAMLG, AKAP1, FREM2, CASP3, CEMIP, SNAPIN, CCL2, C9, KCNN4, CHKB, RHEB, LGALS4, BEST3, ARL3, MLST8, TRPM7, CASR, ALPG, ALPP, SFRP4,
ALPL, CDC42, SLC12A1, ASAP1, EDNRA, CC2D2A, EDN1, ZSCAN1, NEXN, FLNA, CREB1, HDAC9, CCN2, BRD7, TJP1, TRPM5, RAPGEF4, DKK3, PGF, B2M, FLT1, ADD1, HIF1A, VHL, ACTN2,
C3, ACTG1, RAD9A, EMP1, WNT9B, FRAS1, SPATA21, TTC8, CLU, AP2B1, BLTP1

Gene set: polycystic kidney disease
An autosomal dominant disease characterized by the presence of multiple cysts located_in the kidney resulting from ciliopathy that disrupts the function of primary cilium. (Human Disease Ontology, DOID_898)
